# triosephosphate isomerase deficiency

Organism: Xenopus laevis
Source: Alliance of Genome Resources disease annotations
Evidence codes: IEA electronic annotation

A glucose metabolism disorder that is characterized by chronic haemolytic anaemia, cardiomyopathy, susceptibility to infections and severe neurological dysfunction, and has material basis in the triosephosphate isomerase enzyme (TPI1) gene inherited as an autosomal recessive trait.

Associated genes (2):
- tpi1.L (triosephosphate isomerase 1 L homeolog): implicated via orthology, IEA based on TPI1 (Hsa)
- tpi1.S (triosephosphate isomerase 1 S homeolog): implicated via orthology, IEA based on TPI1 (Hsa)

Identifier: DOID:0050884
Synonyms: TPID; triose phosphate-isomerase deficiency
Parent terms: is a congenital nonspherocytic hemolytic anemia; is a glucose metabolism disease
